Disease: hypogonadotropic hypogonadism 8 with or without anosmia
Species: Xenopus laevis
Database: Alliance of Genome Resources disease annotations
Description: A hypogonadotropic hypogonadism that has material basis in homozygous or compound heterozygous mutation in the KISS1R gene on chromosome 19p13, sometimes in association with mutation in other genes.
Identifier: DOID:0090074
Synonyms: HH8
Parent terms: is a autosomal recessive disease; is a hypogonadotropic hypogonadism; is a Olfaction Disorders
Evidence codes: IEA electronic annotation

Associated genes (2):
- kiss1r.L (KISS1 receptor L homeolog): implicated via orthology, IEA based on KISS1R (Hsa)
- kiss1r.S (KISS1 receptor S homeolog): implicated via orthology, IEA based on KISS1R (Hsa)
